Transcription factor: Jdp2 (Jun dimerization protein 2)
Species: Mus musculus
Database: TFLink, small- and large-scale evidence

Targets (4):
- Atf3 (activating transcription factor 3)
- Ccna2 (cyclin A2)
- Dctn2 (dynactin 2)
- Trp53 (transformation related protein 53)
